Organism: Homo sapiens
Source: Harmonizome dataset TISSUES Text-mining Tissue Protein Expression Evidence Scores
Set type: tissue
Association: protein-tissue associations from automated text-mining of biomedical literature
Measurement: association by text-mining

Genes (74):
- GPC3 (glypican 3)
- NPY (neuropeptide Y)
- TH (tyrosine hydroxylase)
- CA5B (carbonic anhydrase 5B)
- ATP6V1F (ATPase H+ transporting V1 subunit F)
- TAC1 (tachykinin precursor 1)
- DRGX (dorsal root ganglia homeobox)
- SLC6A2 (solute carrier family 6 member 2)
- CHAT (choline O-acetyltransferase)
- CALCA (calcitonin related polypeptide alpha)
- VIP (vasoactive intestinal peptide)
- NTS (neurotensin)
- NGF (nerve growth factor)
- TRAPPC9 (trafficking protein particle complex subunit 9)
- GAL (galanin and GMAP prepropeptide)
- NOL3 (nucleolar protein 3)
- P2RX3 (purinergic receptor P2X 3)
- SATB2 (SATB homeobox 2)
- SLC18A3 (solute carrier family 18 member A3)
- PEG10 (paternally expressed 10)
- PNOC (prepronociceptin)
- GAP43 (growth associated protein 43)
- NPS (neuropeptide S)
- SLC4A8 (solute carrier family 4 member 8)
- SST (somatostatin)
- TPTE (transmembrane phosphatase with tensin homology)
- OPRL1 (opioid related nociceptin receptor 1)
- INTU (inturned planar cell polarity protein)
- ADRB1 (adrenoceptor beta 1)
- BANF1 (barrier to autointegration nuclear assembly factor 1)
- REXO2 (RNA exonuclease 2)
- MYO5A (myosin VA)
- GPR148 (G protein-coupled receptor 148)
- KCNK4 (potassium two pore domain channel subfamily K member 4)
- PDE9A (phosphodiesterase 9A)
- PZP (PZP alpha-2-macroglobulin like)
- P2RX2 (purinergic receptor P2X 2)
- DNMT3L (DNA methyltransferase 3 like)
- TNXA (tenascin XA (pseudogene))
- TNXB (tenascin XB)
- GNAS (GNAS complex locus)
- KRT86 (keratin 86)
- DCPS (decapping enzyme, scavenger)
- LSS (lanosterol synthase)
- WRN (WRN RecQ like helicase)
- MARCHF7 (membrane associated ring-CH-type finger 7)
- CALB1 (calbindin 1)
- KCNK9 (potassium two pore domain channel subfamily K member 9)
- POMC (proopiomelanocortin)
- ACHE (acetylcholinesterase (Yt blood group))
- BTNL2 (butyrophilin like 2)
- KNG1 (kininogen 1)
- SRGN (serglycin)
- DNM2 (dynamin 2)
- LAD1 (ladinin 1)
- LHX3 (LIM homeobox 3)
- NELFCD (negative elongation factor complex member C/D)
- PDYN (prodynorphin)
- CNTF (ciliary neurotrophic factor)
- KCNE1 (potassium voltage-gated channel subfamily E regulatory subunit 1)
- UBA52 (ubiquitin A-52 residue ribosomal protein fusion product 1)
- WDFY2 (WD repeat and FYVE domain containing 2)
- MARS1 (methionyl-tRNA synthetase 1)
- PRSS21 (serine protease 21)
- NOS3 (nitric oxide synthase 3)
- HCRT (hypocretin neuropeptide precursor)
- IFT122 (intraflagellar transport 122)
- FKBP4 (FKBP prolyl isomerase 4)
- BCHE (butyrylcholinesterase)
- GRIA1 (glutamate ionotropic receptor AMPA type subunit 1)
- EIF4G2 (eukaryotic translation initiation factor 4 gamma 2)
- HNRNPDL (heterogeneous nuclear ribonucleoprotein D like)
- COLQ (collagen like tail subunit of asymmetric acetylcholinesterase)
- SLC18A2 (solute carrier family 18 member A2)

Gene list: stellate ganglion
A composite ganglion formed by fusion of the inferior cervical ganglion and the first thoracic ganglion of the sympathetic chain of a vertebrate animal. (BRENDA Tissue and Enzyme Source Ontology, BTO_0001815)
